Organism: Mus musculus
Source: miEAA, NPInter mature

microRNAs (10):
mmu-miR-106a-5p, mmu-miR-106b-3p, mmu-miR-17-3p, mmu-miR-200b-3p, mmu-miR-200c-3p, mmu-miR-20a-3p, mmu-miR-20b-3p, mmu-miR-291a-3p, mmu-miR-302a-3p, mmu-miR-429-3p

microRNA set: Errfi1
